AQP1 (Homo sapiens): relations recorded in curated interaction databases

AQP1 interacts with ADAMTSL4 (IntAct/BioGRID) [PMID 19060904, 30886144]; ALDOA (IntAct) [PMID 23219802]; AMOT (BioGRID) [PMID 32296183]; AQP6 (IntAct/BioGRID) [PMID 32296183]; ATP2B4 (IntAct) [PMID 23219802]; ATP6V0A2 (BioGRID) [PMID 33961781]; BCAM (IntAct) [PMID 23219802]; BCL2L13 (IntAct/BioGRID) [PMID 32296183]; BEGAIN (IntAct/BioGRID) [PMID 32296183]; BLZF1 (IntAct/BioGRID) [PMID 32296183]; BMF (IntAct/BioGRID) [PMID 32296183]; CALCOCO2 (IntAct) [PMID 30886144]; CCDC136 (IntAct/BioGRID) [PMID 25416956]; CCDC57 (IntAct/BioGRID) [PMID 25416956]; CCDC85B (IntAct/BioGRID/HPRD) [PMID 16189514]; CCNDBP1 (IntAct/BioGRID) [PMID 32296183]; CD47 (IntAct) [PMID 23219802]; CD79A (IntAct/BioGRID) [PMID 32296183]; CDR2 (IntAct/BioGRID) [PMID 32296183]; CEP44 (IntAct/BioGRID) [PMID 25416956, 30886144]; CLDN5 (IntAct/BioGRID) [PMID 32296183]; COMP (IntAct/BioGRID) [PMID 32296183]; CPLX4 (IntAct/BioGRID) [PMID 32296183]; CREB3 (IntAct/BioGRID) [PMID 21516116, 25910212]; CRTAC1 (IntAct/BioGRID) [PMID 25416956].
AQP1 interacts with CSRNP1 (IntAct/BioGRID) [PMID 25416956]; CYSRT1 (IntAct/BioGRID) [PMID 32296183]; EFEMP2 (IntAct/BioGRID/HPRD) [PMID 16189514]; EPB42 (IntAct) [PMID 23219802]; EPHB2 (HPRD) [PMID 10839360]; ESM1 (IntAct/BioGRID) [PMID 32296183]; EVI2B (IntAct/BioGRID) [PMID 32296183]; FAM161A (IntAct/BioGRID) [PMID 32296183]; FAM209A (IntAct/BioGRID) [PMID 32296183]; FLOT1 (IntAct) [PMID 23219802]; FLOT2 (IntAct) [PMID 23219802]; FNDC9 (IntAct/BioGRID) [PMID 32296183]; FOS (IntAct/BioGRID) [PMID 25416956]; FSD2 (IntAct/BioGRID) [PMID 25416956]; GAPDH (IntAct) [PMID 23219802]; GET1 (IntAct/BioGRID) [PMID 32296183]; GJB5 (IntAct/BioGRID) [PMID 32296183]; GLI1 (IntAct/BioGRID) [PMID 32296183]; GOLGA2 (IntAct/BioGRID) [PMID 32296183]; GPR37L1 (IntAct/BioGRID) [PMID 32296183]; GPRASP3 (IntAct/BioGRID) [PMID 32296183]; GPX8 (IntAct/BioGRID) [PMID 32296183]; ICAM4 (IntAct) [PMID 23219802]; IFT20 (IntAct/BioGRID) [PMID 32296183]; IGFBP6 (IntAct/BioGRID) [PMID 32296183].
AQP1 interacts with IHO1 (IntAct/BioGRID) [PMID 25416956]; IKZF2 (IntAct/BioGRID) [PMID 25416956]; IKZF3 (IntAct/BioGRID) [PMID 25416956, 32296183]; IL21R (IntAct/BioGRID) [PMID 32296183]; KCNK5 (IntAct/BioGRID) [PMID 32296183]; KCTD17 (IntAct/BioGRID/HPRD) [PMID 16189514]; KCTD9 (IntAct/BioGRID) [PMID 25416956]; KHDRBS3 (IntAct/BioGRID) [PMID 32296183]; KIAA1958 (IntAct/BioGRID) [PMID 25416956]; KLHL26 (IntAct/BioGRID) [PMID 32296183]; KRT31 (IntAct/BioGRID) [PMID 25416956]; KRT33B (IntAct/BioGRID) [PMID 25416956]; KRT37 (IntAct/BioGRID) [PMID 32296183]; KRT40 (IntAct/BioGRID) [PMID 25416956]; KRTAP1-1 (IntAct/BioGRID) [PMID 32296183]; KRTAP1-5 (IntAct/BioGRID) [PMID 32296183]; KRTAP10-3 (BioGRID) [PMID 25416956]; KRTAP10-7 (IntAct/BioGRID) [PMID 25416956]; KRTAP10-8 (IntAct/BioGRID) [PMID 32296183]; KRTAP12-4 (IntAct/BioGRID) [PMID 32296183]; KRTAP3-2 (IntAct/BioGRID) [PMID 32296183]; KRTAP4-12 (IntAct/BioGRID/HPRD) [PMID 16189514]; KRTAP4-2 (IntAct/BioGRID) [PMID 25416956, 32296183]; KRTAP4-4 (IntAct/BioGRID) [PMID 32296183]; KRTAP6-2 (IntAct/BioGRID) [PMID 32296183].
AQP1 interacts with KRTAP9-2 (IntAct/BioGRID) [PMID 25416956]; KRTAP9-8 (IntAct/BioGRID) [PMID 32296183]; LCE1A (IntAct/BioGRID) [PMID 32296183]; LDLRAD1 (IntAct/BioGRID) [PMID 32296183]; LDOC1 (IntAct/BioGRID) [PMID 32296183]; LIME1 (IntAct/BioGRID) [PMID 32296183]; LMNA (BioGRID) [PMID 24623722]; LPXN (IntAct/BioGRID) [PMID 32296183]; LRRC59 (IntAct/BioGRID) [PMID 32296183]; MDFI (IntAct/BioGRID/HPRD) [PMID 10688190, 16189514, 19060904, 19447967, 30886144, 32296183]; MGST3 (IntAct/BioGRID) [PMID 32296183]; MID2 (IntAct/BioGRID) [PMID 25416956]; MIF4GD (IntAct/BioGRID) [PMID 32296183]; MKRN3 (IntAct/BioGRID) [PMID 32296183]; MRM1 (IntAct/BioGRID) [PMID 32296183]; MTUS2 (IntAct/BioGRID) [PMID 25416956, 32296183]; MUC1 (IntAct/BioGRID) [PMID 32296183]; MYF5 (IntAct/BioGRID) [PMID 32296183]; MYH3 (BioGRID) [PMID 23029347]; NBPF19 (BioGRID) [PMID 32296183]; NBPF22P (BioGRID) [PMID 25416956]; NBPF6 (BioGRID) [PMID 32296183]; NOTCH2NLA (IntAct/BioGRID) [PMID 25416956, 32296183]; NOTCH2NLC (IntAct) [PMID 32296183]; NUTM1 (BioGRID) [PMID 32296183].
AQP1 interacts with PCNA (IntAct) [PMID 26030842]; PGPEP1 (IntAct/BioGRID) [PMID 32296183]; PICK1 (HPRD) [PMID 10839360]; PLA2G10 (IntAct/BioGRID) [PMID 32296183]; PLSCR2 (IntAct/BioGRID) [PMID 32296183]; PPARA (BioGRID) [PMID 32296183]; PRDM14 (IntAct/BioGRID) [PMID 32296183]; PRDM6 (IntAct/BioGRID) [PMID 32296183]; RBAK (IntAct/BioGRID) [PMID 32296183]; REL (IntAct/BioGRID) [PMID 30886144, 32296183]; RGS17 (IntAct/BioGRID) [PMID 25416956, 32296183]; RGS20 (IntAct/BioGRID) [PMID 25416956]; RIMBP3 (IntAct/BioGRID) [PMID 25416956]; RNF122 (IntAct/BioGRID) [PMID 32296183]; RNF166 (BioGRID) [PMID 33961781]; SAR1A (IntAct/BioGRID) [PMID 32296183]; SIAH1 (IntAct/BioGRID) [PMID 25416956]; SIVA1 (IntAct/BioGRID) [PMID 32296183]; SLC15A2 (IntAct/BioGRID) [PMID 32296183]; SLC29A1 (IntAct) [PMID 23219802]; SLC2A1 (IntAct) [PMID 23219802]; SLC39A2 (IntAct/BioGRID) [PMID 32296183]; SLC40A1 (IntAct) [PMID 23219802]; SLC4A1 (IntAct) [PMID 23219802]; SPDYA (IntAct/BioGRID) [PMID 32296183].
AQP1 interacts with SPRED1 (IntAct/BioGRID) [PMID 32296183]; SPRED2 (IntAct/BioGRID) [PMID 32296183]; SPRY2 (IntAct/BioGRID) [PMID 25416956]; SPRY3 (IntAct/BioGRID) [PMID 32296183]; SPRYD7 (IntAct/BioGRID) [PMID 32296183]; SSMEM1 (IntAct/BioGRID) [PMID 32296183]; STOM (IntAct) [PMID 23219802]; TCF4 (IntAct/BioGRID) [PMID 25416956]; TFAP2C (IntAct) [PMID 24835590]; TMEM237 (IntAct/BioGRID) [PMID 32296183]; TMEM38B (IntAct/BioGRID) [PMID 32296183]; TMEM45B (IntAct/BioGRID) [PMID 32296183]; TMEM80 (IntAct/BioGRID) [PMID 32296183]; TMPRSS2 (IntAct/BioGRID) [PMID 32296183]; TNK2 (IntAct/BioGRID) [PMID 25416956]; TNS2 (IntAct/BioGRID) [PMID 32296183]; TRAF1 (IntAct/BioGRID) [PMID 25416956]; TRAF2 (IntAct/BioGRID) [PMID 25416956]; TRIM23 (IntAct/BioGRID) [PMID 25416956, 32296183]; TRIM37 (IntAct/BioGRID) [PMID 32296183]; TRIM41 (IntAct/BioGRID) [PMID 32296183]; TRIM42 (IntAct/BioGRID) [PMID 32296183]; TRIM54 (IntAct) [PMID 30886144]; TRIM7 (IntAct/BioGRID) [PMID 32296183]; TRIP6 (IntAct/BioGRID/HPRD) [PMID 16189514, 25416956, 32296183].
AQP1 interacts with TSC1 (IntAct/BioGRID) [PMID 32296183]; ZBTB39 (IntAct/BioGRID) [PMID 32296183]; ZIM2 (IntAct/BioGRID) [PMID 32296183]; ZNF16 (IntAct/BioGRID) [PMID 32296183]; ZNF398 (IntAct/BioGRID) [PMID 32296183]; ZNF792 (IntAct/BioGRID) [PMID 32296183].